Organism: Candida albicans SC5314
Source: Gene Ontology annotations
Aspect: biological process
Evidence codes: IDA direct assay; TAS traceable author statement

Genes annotated directly (2):
- CNT (Cntp): acts upstream of or within, IDA PMID:15543539; TAS PMID:12794928
- NUP (Nupp): acts upstream of or within, IDA PMID:9802205

Further genes annotated to more specific terms (1):
- CAALFM_C400680WA

GO term: nucleoside transport
The directed movement of a nucleoside, a nucleobase linked to either beta-D-ribofuranose (ribonucleoside) or 2-deoxy-beta-D-ribofuranose, (a deoxyribonucleotide), into, out of or within a cell, or between cells, by means of some agent such as a transporter or pore.
Identifier: GO:0015858
Parent terms: is a nucleobase-containing compound transport; is a carbohydrate derivative transport
Child terms with annotated genes: nucleoside transmembrane transport (2)
